Organism: Homo sapiens
Source: Enrichr library PFOCR Pathways 2023
Set type: genes read from a pathway figure of a published paper
Resource: https://pfocr.wikipathways.org/

Genes (109):
- ABAT (4-aminobutyrate aminotransferase)
- CASP3 (caspase 3)
- RPTOR (regulatory associated protein of MTOR complex 1)
- CRTC1 (CREB regulated transcription coactivator 1)
- TLR4 (toll like receptor 4)
- AKT1 (AKT serine/threonine kinase 1)
- RHO (rhodopsin)
- CPT1A (carnitine palmitoyltransferase 1A)
- ACSF3 (acyl-CoA synthetase family member 3)
- PRL (prolactin)
- PPARG (peroxisome proliferator activated receptor gamma)
- CPT2 (carnitine palmitoyltransferase 2)
- IL2 (interleukin 2)
- AUH (AU RNA binding methylglutaconyl-CoA hydratase)
- MAPK14 (mitogen-activated protein kinase 14)
- SREBF1 (sterol regulatory element binding transcription factor 1)
- BCAT2 (branched chain amino acid transaminase 2)
- HSD17B10 (hydroxysteroid 17-beta dehydrogenase 10)
- CYCS (cytochrome c, somatic)
- JUN (Jun proto-oncogene, AP-1 transcription factor subunit)
- MIF (macrophage migration inhibitory factor)
- NLRP3 (NLR family pyrin domain containing 3)
- KRT12 (keratin 12)
- NPY (neuropeptide Y)
- ACADS (acyl-CoA dehydrogenase short chain)
- HGF (hepatocyte growth factor)
- RNASE1 (ribonuclease A family member 1, pancreatic)
- PTH (parathyroid hormone)
- MMP9 (matrix metallopeptidase 9)
- VEGFA (vascular endothelial growth factor A)
- KNG2
- IGF1 (insulin like growth factor 1)
- AKR1C1 (aldo-keto reductase family 1 member C1)
- PTGS2 (prostaglandin-endoperoxide synthase 2)
- FOXO3 (forkhead box O3)
- INS (insulin)
- FOXP3 (forkhead box P3)
- ACAT3
- PTK2B (protein tyrosine kinase 2 beta)
- VCAM1 (vascular cell adhesion molecule 1)
- MAPK1 (mitogen-activated protein kinase 1)
- CD36 (CD36 molecule (CD36 blood group))
- ACOX1 (acyl-CoA oxidase 1)
- ELN (elastin)
- GLB1 (galactosidase beta 1)
- CAT (catalase)
- APOB (apolipoprotein B)
- EPAS1 (endothelial PAS domain protein 1)
- IFNG (interferon gamma)
- SERPINE1 (serpin family E member 1)
- ACADM (acyl-CoA dehydrogenase medium chain)
- CNBP (CCHC-type zinc finger nucleic acid binding protein)
- HIBCH (3-hydroxyisobutyryl-CoA hydrolase)
- FN1 (fibronectin 1)
- TRPV1 (transient receptor potential cation channel subfamily V member 1)
- SNCA (synuclein alpha)
- FASN (fatty acid synthase)
- FOS (Fos proto-oncogene, AP-1 transcription factor subunit)
- IL10 (interleukin 10)
- TP53 (tumor protein p53)
- PGF (placental growth factor)
- ABCA12 (ATP binding cassette subfamily A member 12)
- ACAT2 (acetyl-CoA acetyltransferase 2)
- TGFB1 (transforming growth factor beta 1)
- PPARA (peroxisome proliferator activated receptor alpha)
- DBT (dihydrolipoamide branched chain transacylase E2)
- GCG (glucagon)
- APOE (apolipoprotein E)
- ECI1 (enoyl-CoA delta isomerase 1)
- DLD (dihydrolipoamide dehydrogenase)
- EHHADH (enoyl-CoA hydratase and 3-hydroxyacyl CoA dehydrogenase)
- ACD (ACD shelterin complex subunit and telomerase recruitment factor)
- IL17A (interleukin 17A)
- CEBPB (CCAAT enhancer binding protein beta)
- AKR1C21
- INS2
- PRNP (prion protein (Kanno blood group))
- IL4 (interleukin 4)
- BCL2 (BCL2 apoptosis regulator)
- APP (amyloid beta precursor protein)
- ECHS1 (enoyl-CoA hydratase, short chain 1)
- LPL (lipoprotein lipase)
- MYC (MYC proto-oncogene, bHLH transcription factor)
- LDLR (low density lipoprotein receptor)
- CDKN1A (cyclin dependent kinase inhibitor 1A)
- ALB (albumin)
- KNG1 (kininogen 1)
- LEP (leptin)
- FGF21 (fibroblast growth factor 21)
- ACAT1 (acetyl-CoA acetyltransferase 1)
- TPM3 (tropomyosin 3)
- MTOR (mechanistic target of rapamycin kinase)
- MAPK3 (mitogen-activated protein kinase 3)
- CCK (cholecystokinin)
- ACADL (acyl-CoA dehydrogenase long chain)
- MAK (male germ cell associated kinase)
- ACAD8 (acyl-CoA dehydrogenase family member 8)
- TYR (tyrosinase)
- SCD (stearoyl-CoA desaturase)
- EXOSC8 (exosome component 8)
- HMGCR (3-hydroxy-3-methylglutaryl-CoA reductase)
- TNF (tumor necrosis factor)
- EGFR (epidermal growth factor receptor)
- IVD (isovaleryl-CoA dehydrogenase)
- MAPK8 (mitogen-activated protein kinase 8)
- CRP (C-reactive protein)
- HIF1A (hypoxia inducible factor 1 subunit alpha)
- NFE2L2 (NFE2 like bZIP transcription factor 2)
- PPARD (peroxisome proliferator activated receptor delta)

Gene set: PMC7273358 F6
Study: PMC7273358
